GO0031575 mitotic cell cycle g1 s transition checkpoint
Mus musculus, miEAA, miRWalk GO mature

microRNAs (5):
- mmu-miR-15a-5p
- mmu-miR-1a-3p
- mmu-miR-297a-5p
- mmu-miR-340-5p
- mmu-miR-34b-5p
